Organism: Xenopus tropicalis
Source: Alliance of Genome Resources disease annotations
Evidence codes: IEA electronic annotation

Associated genes (1):
- prkag2 (protein kinase, AMP-activated, gamma 2 non-catalytic subunit): implicated via orthology, IEA based on PRKAG2 (Hsa)

Disease: hypertrophic cardiomyopathy 6
A familial hypertrophic cardiomyopathy that has material basis in heterozygous mutation in the gene encoding the gamma-2 regulatory subunit of AMP-activated protein kinase (PRKAG2).
Identifier: DOID:0110312
Synonyms: CMH6; familial hypertrophic cardiomyopathy 6; PRKAG2-related cardiomyopathy
Parent terms: is a familial hypertrophic cardiomyopathy
